# molybdopterin cofactor biosynthetic process

Organism: Xenopus tropicalis
Source: Gene Ontology annotations
Aspect: biological process
Evidence codes: IEA electronic annotation

The chemical reactions and pathways resulting in the formation of the molybdopterin cofactor (Moco), essential for the catalytic activity of some enzymes, e.g. sulfite oxidase, xanthine dehydrogenase, and aldehyde oxidase. The cofactor consists of a mononuclear molybdenum (Mo-molybdopterin) or tungsten ion (W-molybdopterin) coordinated by one or two molybdopterin ligands.

Genes annotated directly (3):
- gphn (gephyrin): acts upstream of or within, IEA
- LOC105945135 (molybdopterin synthase catalytic subunit): acts upstream of or within, IEA
- mocs1 (molybdenum cofactor synthesis 1): acts upstream of or within, IEA

Further genes annotated to more specific terms (3):
- mocos (molybdenum cofactor sulfurase)
- mocs2 (molybdenum cofactor synthesis 2)
- mocs3 (molybdenum cofactor synthesis 3)

Identifier: GO:0032324
Synonyms: molybdopterin cofactor anabolism; molybdopterin cofactor synthesis
Parent terms: is a molybdopterin cofactor metabolic process; is a organophosphate biosynthetic process
Child terms with annotated genes: Mo-molybdopterin cofactor biosynthetic process (6)
